Disease: Unilateral Cryptorchidism
Species: Homo sapiens
Database: DisGeNET, all sources
UMLS: C0431664
Class: Congenital Abnormality

Score 0.3 or more (8):
- INSL3 (insulin like 3)
- ATRX (ATRX chromatin remodeler)
- BCL2L1 (BCL2 like 1)
- CASP3 (caspase 3)
- CBL (Cbl proto-oncogene)
- CHRM3 (cholinergic receptor muscarinic 3)
- GPX4 (glutathione peroxidase 4)
- HSD3B2 (hydroxy-delta-5-steroid dehydrogenase, 3 beta- and steroid delta-isomerase 2)

Score 0.1 to 0.3 (5):
SRY, H3-3A, NIPBL, ANKRD11, RNF135

Score below 0.1, mostly text-mined (4):
HOXA11 MMP2 PTGDS HPGDS
